Organism: Homo sapiens
Source: Harmonizome dataset HPO Gene-Disease Associations
Set type: phenotype
Association: gene-phenotype associations by mapping disease genes to disease phenotypes
Measurement: association by data aggregation

Genes (35):
ALDH18A1, ALG3, AP4M1, BAZ1B, CHST14, CLIP2, CRLF1, CRPPA, DSE, ECE1, ECEL1, EDN3, EDNRB, ELN, ERCC1, FBN2, GDNF, GTF2I, GTF2IRD1, L1CAM, LIFR, LIMK1, MYBPC1, MYH3, NRTN,
PHGDH, RBM8A, RET, RFC2, SLC9A6, TBL2, TNNI2, TNNT3, TPM2, UBA1

Gene list: adducted thumb
In the resting position, the tip of the thumb is on, or near, the palm, close to the base of the fourth or fifth finger. (Human Phenotype Ontology, HP_0001181)
Link: http://compbio.charite.de/hpoweb/showterm?id=HP:0001181
